Gpr68
Mus musculus, miEAA, miRTarBase mature

microRNAs (18):
mmu-miR-10a-5p, mmu-miR-10b-5p, mmu-miR-1195, mmu-miR-1199-5p, mmu-miR-139-5p, mmu-miR-149-5p, mmu-miR-3082-5p, mmu-miR-3089-5p, mmu-miR-466h-5p, mmu-miR-466j, mmu-miR-466m-5p, mmu-miR-466n-5p, mmu-miR-5135, mmu-miR-669m-5p, mmu-miR-706, mmu-miR-759, mmu-miR-804, mmu-miR-876-5p
